EHMT1
Homo sapiens, Harmonizome dataset NURSA Protein-Protein Interactions

euchromatic histone-lysine N-methyltransferase 1. The protein encoded by this gene is a histone methyltransferase that is part of the E2F6 complex, which represses transcription. The encoded protein methylates the Lys-9 position of histone H3, which tags it for transcriptional repression. This protein may be involved in the silencing of MYC- and E2F-responsive genes and therefore could play a role in the G0/G1 cell cycle transition. Defects in this gene are a cause of chromosome 9q subtelomeric deletion syndrome (9q-syndrome, also known as Kleefstra syndrome). Alternative splicing results in multiple transcript variants. [provided by RefSeq, May 2014] (NCBI Entrez Gene Database, 79813)

Link: http://www.ncbi.nlm.nih.gov/gene/79813
Set type: interacting protein
Association: protein-protein associations by co-occurrence of proteins in complexes recovered using IP-MS
Measurement: protein complex by immuno-precipitation followed by mass spectrometry

Genes (2):
- EHMT2 (euchromatic histone lysine methyltransferase 2)
- WIZ (WIZ zinc finger)
